# misfolded protein binding

Organism: Candida albicans SC5314
Source: Gene Ontology annotations
Aspect: molecular function
Evidence codes: IBA biological aspect of ancestor; IEA electronic annotation

Binding to a misfolded protein.

Genes annotated directly (4):
- CAALFM_C206490WA (peptide-N4-(N-acetyl-beta-glucosaminyl)asparagine amidase): enables, IEA
- CAALFM_CR03860CA (uncharacterized protein): enables, IBA
- HSP104 (chaperone ATPase): enables, IEA
- JEM1 (Jem1p): enables, IBA

Identifier: GO:0051787
Parent terms: is a protein binding
